Organism: Homo sapiens
Source: Enrichr library Rummagene signatures
Set type: gene sets mined from supplementary tables of open-access papers
Resource: https://rummagene.com/

Labelled down (664):
AAK1, ABCA7, ABCF3, ABCG1, ABHD17B, ACIN1, ACSL3, ACTN1, ADNP2, ADPRS, AFF4, AHCTF1, AK5, AKAP8, ALG13, ANAPC2, ANKHD1, ANKHD1-EIF4EBP3, ANKRD12, ANKRD13D, ANO9, AP1G1, APBB1, APPL2, ARFGAP1,
ARHGAP5, ARHGEF18, ARHGEF7, ARID1B, ARID4B, ARID5A, ARIH1, ARL4C, ARMH1, ARRDC2, ASB8, ASXL1, ATG16L1, ATG4D, ATG9A, ATP2B1, ATXN1L, ATXN7, B4GALT1, BACH2, BAG3, BAZ2A, BBX, BCL11B, BCL3,
BCL9L, BCLAF1, BIRC3, BMAL1, BNIP3L, BPTF, BRD1, BRD4, BROX, BSDC1, BTG1, CAMK2D, CAMK4, CARMIL2, CASP8, CBX4, CCAR1, CCDC137, CCDC88C, CCNH, CCNL1, CCNL2, CCNT1, CCNT2, CCR4,
CCR7, CD28, CD5, CD55, CD83, CDK11A, CDK11B, CDK12, CDK16, CDK17, CDKN1B, CDR2, CEBPZ, CELF1, CELF2, CEMIP2, CHD1, CHD2, CHD3, CHD8, CHERP, CHMP7, CIRSR, CLASRP, CLK1,
CLK3, CLK4, CNOT6L, CNTRL, COG1, COG3, COQ8A, CORO7, CREBBP, CREBZF, CREM, CRNKL1, CRY2, CRYBG1, CSGALNACT2, CSNK1D, CSRNP1, CTC1, CTDSPL2, CTNNB1, CUL5, CWF19L1, CXCR4, CYTH1, DBF4,
DCAF8, DCTN4, DCTN6, DDIT3, DDX21, DDX24, DDX3X, DDX47, DDX56, DDX6, DENND4B, DENND6A, DGCR2, DGKA, DGKD, DHRS3, DHX15, DHX30, DHX36, DHX38, DHX8, DIP2A, DIS3, DIS3L2, DMTF1,
DNAJA2, DNAJB1, DNAJB6, DOCK10, DPH1, DUS3L, DUSP11, DUSP5, DYNLT1, DYRK1A, EDC4, EEIG1, EIF1B, EIF2AK3, EIF2B5, EIF5, EML4, ERCC3, ERCC5, ERCC6L2, ETF1, EZH1, EZR, FAM133A, FAM133B,
FAM177A1, FAM193A, FAM193B, FAM76B, FANCA, FASN, FASTKD5, FBXL3, FBXO3, FBXO33, FBXO34, FCER1A, FCHO1, FCHSD1, FHIP2B, FHIT, FNBP4, FOSL2, FOXK1, FOXP1, FRYL, FTH1, FURIN, FZR1, G3BP2,
GABARAPL1, GABARAPL3, GADD45A, GADD45B, GCC1, GCC2, GET4, GGA3, GIGYF2, GLUL, GMEB2, GNAQ, GOLT1B, GOSR1, GPCPD1, GPR132, GPR18, GPR183, GRAMD1A, GRWD1, GSPT1, GTF2B, GTF3C1, GTPBP4, HAUS3,
HBP1, HDAC10, HECTD1, HERC1, HGS, HIF1A, HIP1R, HIPK1, HIVEP1, HLA-DQB1, HLA-DQB2, HLA-DRA, HNRNPH1, HSPA13, HSPA9, ICOS, IFNGR1, IFRD1, IKZF5, IL11RA, IL4R, IL6ST, ING5, IP6K1, IQSEC1,
IREB2, IRF2BP2, IRS2, ISCA1, IST1, ITPKB, JADE1, JMJD1C, JMJD6, JOSD1, JUN, JUND, KANSL2, KAT6A, KBTBD2, KCNQ1, KCTD5, KDM2A, KDM3A, KDM3B, KDM6A, KDM6B, KHNYN, KLF16, KLF3,
KLHDC2, KLHL24, KMT2D, KMT2E, KRI1, LAMTOR3, LEPROTL1, LFNG, LIMK2, LMBR1L, LPAR2, LPIN1, LRIG1, LRRC37A, LRRC37A2, LRRC37A3, LRRC37B, LSG1, LTBP3, LUC7L, LUC7L3, LYPD3, LZTR1, MAFK, MAML1,
MAML2, MAN2C1, MAP2K7, MAP3K14, MAP4K4, MAPK1IP1L, MAPK8IP3, MAU2, MBIP, MED13L, MED17, MED6, MEF2D, MEPCE, METRNL, METTL16, MGAT5, MIDEAS, MIDN, MPHOSPH10, MPP7, MRM3, MRPL38, MSL2, MTERF4,
MTFP1, MTMR6, MUTYH, MXI1, MYBBP1A, MYO15B, NAA16, NAXD, NCOA5, NDEL1, NDST2, NECAP1, NEMF, NFE2L2, NFKB1, NFKB2, NFKBIZ, NFRKB, NGDN, NIPBL, NISCH, NLRC5, NLRP1, NOL11, NOL4L,
NOL6, NOL8, NOP2, NOP58, NR1D2, NR1H2, NR2C2, NR3C1, NR4A2, NUP153, NUP54, NXF1, OGA, OGT, OSBP, OSER1, OSM, P2RY10, PAFAH1B2, PAG1, PAN3, PARP6, PASK, PCNX1, PCNX3,
PDCD4, PDE4B, PDE4D, PDE7A, PDP1, PELI1, PER1, PFKFB3, PGAP6, PGGHG, PGRMC2, PHC3, PHF12, PHF3, PHRF1, PIGG, PIK3CA, PIK3CD, PIK3IP1, PIK3R1, PILRB, PIM3, PIP4P1, PKD1, PLA2G6,
PLCD1, PLCG1, PLEKHA2, PLK3, PNN, PNPLA2, PNPLA8, POLR3E, POLRMT, PPAN, PPAN-P2RY11, PPARD, PPIG, PPP1CB, PPP1R16B, PPP1R35, PPP4R3A, PRDM2, PRP4K, PRPF38B, PRPF39, PRRC2C, PTCD3, PTGER4, PTP4A1,
PWP2, QRICH1, R3HDM2, RAB11FIP4, RAB21, RAB30, RAB43, RAB8B, RABGGTB, RAE1, RAF1, RANBP2, RANGAP1, RAPGEF6, RASGRP2, RASSF3, RB1CC1, RBBP6, RBM12, RBM25, RBM26, RBM38, RBM39, RBM5, RCL1,
RELA, RERE, REV1, REXO1, RFC1, RGCC, RGS1, RGS2, RHOH, RHOT2, RNF125, RNF166, RNF19A, RNF25, RNF4, RNF44, RNMT, ROCK1, RORA, RPS6KB1, RRN3, RRN3P2, RSF1, RSRC2, RSRP1,
RYK, S1PR1, SAFB2, SAMSN1, SAP30BP, SARAF, SART3, SATB1, SBNO2, SC5D, SCAF8, SDCBP, SDE2, SEC14L2, SEC62, SECISBP2L, SELENOK, SELENOO, SEMA4D, SERINC1, SERINC5, SESN1, SESN3, SETD1B, SETD2,
SETD5, SF1, SFI1, SFPQ, SFXN1, SGSH, SGSM2, SGTB, SIAH2, SIK1, SIK3, SIN3A, SIN3B, SIRAL2, SIRT1, SKI, SLA, SLC12A6, SLC12A7, SLC20A1, SLC25A28, SLC25A36, SLC25A45, SLC2A14, SLC2A3,
SLC38A2, SLC5A6, SLC7A5, SLC7A6, SLC8B1, SMAD4, SMAD7, SMCR8, SMG6, SMNDC1, SMPD4, SNN, SNRK, SNX29, SNX29P2, SOCS1, SPEN, SPOCK2, SPPL2B, SPTBN1, SPTY2D1, SQSTM1, SREBF1, SREK1, SRGN,
SRRM1, SRRM2, SRSF11, SRSF2, SRSF6, SRSF7, STAT3, STK4, STMN3, SUN1, SUPV3L1, SYAP1, TAF1D, TAMALIN, TARDBP, TBC1D10A, TBC1D15, TCERG1, TCP11L2, TFIP11, TGFBR2, TGIF1, TGIF2, THAP7, THRA,
THRAP3, THUMPD1, TIAM1, TIMM10B, TIPARP, TLK2, TMC8, TMEM131L, TMEM245, TMEM259, TMEM63A, TNFAIP3, TNFRSF10A, TNFRSF10B, TNFRSF10C, TNFRSF10D, TNFRSF25, TNIK, TNRC18, TOE1, TP53BP2, TPCN1, TRAF1, TRAPPC14, TRERF1,
TRIM13, TRMO, TRMT1, TRMT10C, TRMU, TSHZ1, TUBA4A, TUBGCP6, TUT4, UBE2B, UBE2H, UHRF2, UPF1, USF1, USP11, USP20, USP3, USP36, USP47, VAMP1, VIRMA, VPS37B, WDR20, WDR33, WDR43,
WDR48, WDR74, WHAMM, WTAP, XAB2, YJU2B, YLPM1, YPEL5, YWHAG, ZBED5, ZBTB17, ZBTB18, ZBTB7A, ZC3H12A, ZC3H12D, ZC3H13, ZC3H7A, ZFP36, ZFYVE27, ZMIZ2, ZNF274, ZNF276, ZNF3, ZNF317, ZNF362,
ZNF394, ZNF395, ZNF486, ZNF506, ZNF644, ZNF679, ZNF722, ZNF735, ZNF830, ZPR1, ZRANB1, ZSCAN18, ZSCAN25, ZZEF1

Set: PMC4636226-pone.0141171.s004.xls-Genes Down mRNA-Unnamed 9
Study: PMC4636226
